# adenyl ribonucleotide binding (GO:0032559)

Organism: Drosophila melanogaster
Source: FlyEnrichr library GO Molecular Function 2018
Set type: genes annotated to a Gene Ontology molecular function

Genes (42):
- Hsc70-5 (Heat shock protein 70 cognate 5)
- ClpX (Caseinolytic protease chaperone subunit)
- ck (crinkled)
- Haspin (haspin)
- Hsp70Bc (Heat shock protein 70 Bc)
- Dyrk2 (Dual-specificity tyrosine phosphorylation-regulated kinase 2)
- Hsp70Ab (Heat shock protein 70 Ab)
- Hsp70Ba (Heat shock protein 70 Ba)
- Hsp70Bbb (Heat shock protein 70 Bbb)
- spel1 (spellchecker1)
- l(1)G0196 (lethal (1) G0196)
- CysRS (Cysteinyl-tRNA synthetase)
- Drak (Death-associated protein kinase related)
- awd (abnormal wing discs)
- pix (pixie)
- Dark (Death-associated APAF1-related killer)
- Hsp70Aa (Heat shock protein 70 Aa)
- trc (tricornered)
- RecQ4 (RecQ4 helicase)
- CG9961 (uncharacterized protein)
- Sps2 (Selenophosphate synthetase 2)
- Torsin (torsin)
- CysRS-m (Cysteinyl-tRNA synthetase, mitochondrial)
- Hsp70Bb (Heat shock protein 70 Bb)
- didum (dilute class unconventional myosin)
- Hsc70-1 (Heat shock protein 70 cognate 1)
- Blm (Bloom syndrome helicase)
- bves (bves)
- Hsp68 (Heat shock protein 68)
- Iswi (Imitation SWI)
- Pgk (Phosphoglycerate kinase)
- r (rudimentary)
- mbt (mushroom bodies tiny)
- Hsc70-4 (Heat shock protein 70 cognate 4)
- Rtel1 (Regulator of telomere elongation helicase 1)
- Sting (sting)
- Msh6 (Msh6)
- SerRS (Seryl-tRNA synthetase)
- Hsc70-2 (Heat shock protein 70 cognate 2)
- Hsc70-3 (Heat shock protein 70 cognate 3)
- Gprk1 (G protein-coupled receptor kinase 1)
- Aprt (Adenine phosphoribosyltransferase)
